Organism: Rattus norvegicus
Source: Alliance of Genome Resources disease annotations
Evidence codes: IEA electronic annotation

Associated genes (1):
- Ndufaf6 (NADH:ubiquinone oxidoreductase complex assembly factor 6): implicated via orthology, IEA based on NDUFAF6 (Hsa)

Disease: Fanconi renotubular syndrome 5
A Fanconi syndrome that is characterized by proximal renotubular dysfunction from birth, followed by progressive kidney disease and pulmonary fibrosis and that has material basis in homozygous mutation in the NDUFAF6 gene on chromosome 8q22.
Identifier: DOID:0080761
Synonyms: Acadian-variant Fanconi syndrome; FRTS5
Parent terms: is a autosomal recessive disease; is a Fanconi syndrome
